MK-8776
Homo sapiens, Probes & Drugs

Targets (4):
- CCNA1 (cyclin A1): cellular pActivity 6.8
- CCNA2 (cyclin A2): cellular pActivity 6.8
- CDK2 (cyclin dependent kinase 2): inhibitor; biochemical pActivity 6.8
- CHEK1 (checkpoint kinase 1): inhibitor; biochemical pActivity 8.52
